prespliceosome (GO:0071010)
Saccharomyces cerevisiae, YeastEnrichr library GO Cellular Component 2018

Set type: genes annotated to a Gene Ontology cellular component

Genes (30):
- SNU71 (Snu71p)
- PRP39 (Prp39p)
- LSM7 (Sm-like protein LSM7)
- RSE1 (U2 snRNP complex subunit RSE1)
- SMD3 (mRNA splicing protein SMD3)
- MSL1 (U2 snRNP complex subunit MSL1)
- LUC7 (Luc7p)
- YHC1 (Yhc1p)
- SMD1 (mRNA splicing protein SMD1)
- PRP9 (SF3a splicing factor complex subunit PRP9)
- PRP21 (Prp21p)
- HSH49 (U2 snRNP complex subunit HSH49)
- SNP1 (U1 snRNP complex subunit SNP1)
- PRP11 (spliceosome assembly protein PRP11)
- LEA1 (U2 snRNP complex subunit LEA1)
- CLF1 (Clf1p)
- SMD2 (mRNA splicing protein SMD2)
- PRP40 (snoRNA-splicing protein PRP40)
- HSH155 (U2 snRNP complex subunit HSH155)
- SMX2 (mRNA splicing protein SMX2)
- PRP42 (mRNA splicing protein PRP42)
- SNU56 (Snu56p)
- SYF1 (mRNA splicing protein SYF1)
- SYF2 (Syf2p)
- CUS1 (U2 snRNP complex subunit CUS1)
- MUD1 (Mud1p)
- SMB1 (mRNA splicing protein SMB1)
- URN1 (Urn1p)
- NAM8 (Nam8p)
- SME1 (mRNA splicing protein SME1)
